Organism: Caenorhabditis elegans
Source: Gene Ontology annotations
Aspect: biological process
Evidence codes: IDA direct assay; IEA electronic annotation

Genes annotated directly (4):
- stam-1 (Signal transducing adapter molecule 1): involved in, IEA
- inx-19 (Innexin-19): involved in, IDA PMID:17512411
- tsr-1 (Xpo1 domain-containing protein): involved in, IEA
- npp-6 (NUP160 middle TPR domain-containing protein): involved in, IEA

GO term: intercellular transport
The movement of substances between cells.
Identifier: GO:0010496
Parent terms: is a transport
